# X-linked juvenile retinoschisis 1

Organism: Mus musculus
Source: Rat Genome Database disease ontology annotations
Evidence codes: IAGP association of genotype and phenotype; ISO sequence orthology

A retinoschisis characterized by schisis (splitting) of the neural retina leading to reduced visual acuity in males due that has material basis in the RS1 gene on chromosome Xp22.

Genes annotated directly (1):
- Rs1 (retinoschisis (X-linked, juvenile) 1 (human)): IAGP from MouseDO; ISO from OMIM; ISO from ClinVar PMID:17031297

Identifier: DOID:0060763
Synonyms: congenital X-linked retinoschisis; juvenile retinoschisis, X chromosome-linked; RS1; X-linked juvenile retinoschisis; X-linked retinoschisis; XLRS
Parent terms: is a X-linked recessive disease; is a retinoschisis
